Set: PSME1
Species: Homo sapiens
Database: Harmonizome dataset MSigDB Cancer Gene Co-expression Modules
Description: proteasome (prosome, macropain) activator subunit 1 (PA28 alpha). The 26S proteasome is a multicatalytic proteinase complex with a highly ordered structure composed of 2 complexes, a 20S core and a 19S regulator. The 20S core is composed of 4 rings of 28 non-identical subunits; 2 rings are composed of 7 alpha subunits and 2 rings are composed of 7 beta subunits. The 19S regulator is composed of a base, which contains 6 ATPase subunits and 2 non-ATPase subunits, and a lid, which contains up to 10 non-ATPase subunits. Proteasomes are distributed throughout eukaryotic cells at a high concentration and cleave peptides in an ATP/ubiquitin-dependent process in a non-lysosomal pathway. An essential function of a modified proteasome, the immunoproteasome, is the processing of class I MHC peptides. The immunoproteasome contains an alternate regulator, referred to as the 11S regulator or PA28, that replaces the 19S regulator. Three subunits (alpha, beta and gamma) of the 11S regulator have been identified. This gene encodes the alpha subunit of the 11S regulator, one of the two 11S subunits that is induced by gamma-interferon. Three alpha and three beta subunits combine to form a heterohexameric ring. Alternative splicing results in multiple transcript variants. [provided by RefSeq, Jul 2013] (NCBI Entrez Gene Database, 5720)
Link: http://www.broadinstitute.org/gsea/msigdb/cards/GCM_PSME1
Set type: co-expressed gene
Association: gene-gene associations by co-expression of genes across collections of microarray samples
Measurement: gene expression by microarray or RNA-seq

Genes (85):
ACTG1 APEX1 APRT ARHGDIB ATP5F1B ATP5F1C ATP5MC3 ATP5PB BRD8 CAPZA1 CBFB CFL1 CLIC1 COPS5 CSNK2B DUT EEF1B2 EIF3F H2AZ1 HDAC1 HMGN1 HNRNPA1 HNRNPD HNRNPM HNRNPU
HPRT1 IK ILF2 KHDRBS1 MSN MYL12A NACA NAP1L1 NASP NDUFA12 NPM1 NUCLEOLIN PCBP1 PFN1 PNN POLG POLR2G POLR2K PPIA PRMT1 PSMA1 PSMA5 PSMA6 PSMB3 PSME1
PTMA QARS RABGGTB RHOA RPL10A RPL11 RPL17 RPL19 RPL21 RPL27 RPL35A RPL6 RPL7 RPS19 RPS24 RPS5 RPS7 RPS8 SAP18 SET SLBP SLC25A3 SNRPA1 SNRPD2 SNRPD3
SNRPF SRSF2 SRSF9 SUMO2 TCEA1 TIAL1 TMSB10 TRA2B YWHAZ ZNHIT3
